Nrl (neural retina leucine zipper gene)
Mus musculus, TFLink, small- and large-scale evidence

Targets (11):
Kcnv2, Mef2c, Nr2e3, Pde6a, Pde6b, Ppp2r5c, Prph2, Rbp3, Rho, Rnf7, Sag
